Relations of Homo sapiens DBI in MSigDB transcription factor motif sets, through Pathway Commons

DBI has its expression controlled by HSF1; PCBP1; ZEB1.